# molecular function inhibitor activity

Organism: Xenopus tropicalis
Source: Gene Ontology annotations
Aspect: molecular function
Evidence codes: IEA electronic annotation

A molecular function regulator that inhibits or decreases the activity of its target via non-covalent binding that does not result in covalent modification to the target.

Genes annotated directly (1):
- wwp2 (WW domain containing E3 ubiquitin protein ligase 2): enables, IEA

Further genes annotated to more specific terms (272):
a2m, a2mb, a2ml1c, a2ml1f, a2ml3a, a2ml3a.2, a2ml3a.3, a2ml3a.4, a2ml3a.5, a2ml3b, a2ml3b.2, a2ml3b.3, a2ml3b.4, a2ml3b.5, adgrv1, agt, ahsg, ambp, angptl3, angptl4, ankrd42, anos1, anp32e, anxa1, anxa1.2,
anxa2, anxa3, aplp2, apov1, apov1.2, app, arpp19, asb8, atp5if1, c3, c4a, c5, camk2n1, camk2n2, cast, cd109, cd109.2, cd109.3, cd109.5, cd109.6, cdkn1a, cdkn1b, cdkn2b, cdkn2c, cdkn2d,
cdknx, col28a1, col6a3, col6a5, col7a1, cpamd8, crim1, cst3, cst7, cst8, csta, csta.2, csta.3, cstb, ctsf, deptor, deptorl, dkk1, dkk2, dkk3, dkkx, dsppl.2, ensa, fbxo5, fetub,
fetubl, fetubl.4, fnip1, fnip2, gckr, glmn, hexim1, hrg, ibtk, inka1, inka2, itih2, itih3, itih5, itih6, kng1, LOC100038041, LOC100170611, LOC100485348, LOC100486969, LOC100487369, LOC100487727, LOC100488442, LOC100488834, LOC100489901,
LOC100490088, LOC100491968, LOC100492134, LOC100492966, LOC100494615, LOC100496190, LOC100497762, LOC100497914, LOC100498318, LOC101730330, LOC101730404, LOC101730999, LOC101731845, LOC101732535, LOC101732997, LOC101733718, LOC101734099, LOC101734964, LOC105945141, LOC105947283, LOC105947880, LOC105948230, LOC108646250, LOC116406436, LOC116406470,
LOC116406712, LOC116406726, LOC116406892, LOC116408036, LOC116408062, LOC116408737, LOC116410826, LOC116410827, LOC116410828, LOC116410829, LOC116412043, LOC116412236, LOC116412416, LOC116412468, lrpap1, lxn, lypd6, mapt, mcub, naip, nedd4l, oaz1, oaz2, ovos5a, ovos5b,
ovos5c, ovos5d, ovos5e, ovos5f, ovos5h, ovos5j, pabir2, pabir3, pak1ip1, papln, phactr1, phactr2, phactr3, pias1, pias2, pias3, pias4, pinx1, pkia, pkib, pkig, pln, pot1, ppp1r11, ppp1r12a,
ppp1r12c, ppp1r14a, ppp1r14b, ppp1r14c, ppp1r14d, ppp1r16a, ppp1r16b, ppp1r17, ppp1r1a, ppp1r1b, ppp1r1c, ppp1r2, ppp1r26, ppp1r8, prex1, prex2, prkar1a, prkar1b, prkar2a, prkar2b, prkrip1, psmf1, rarres1, reck, rtkn,
rundc3a, scn1b, scn3b, serpina1, serpina10, serpina3, serpina3k, serpina3m, serpinb1, serpinb10, serpinb11, serpinb4, serpinb5, serpinb6, serpinc1, serpind1, serpine1, serpine2, serpine3, serpinf1, serpinf2, serpinh1, serpini1, serpini2, sh3bp5l,
slc30a1, smad6, smad6.2, smad7, spink2, spint1, spint2, spock2, spock3, spry1, spry2, spry3, spry4, stom, stoml1, stoml3, stoml4, styxl1, taf3, ten1, tesc, tfpi2, timp1, timp2, timp3,
timp4, tinagl1, tmbim6, tmeff1, trib1, txnip, umodl1, uri1, uvssa, wapl.2, wfdc1, wfdc2, wfikkn1, wfikkn2, wnk1, wnk2, wnk3, wnk4, XB22169518, XB5728872, XB5905938, XB990108

Identifier: GO:0140678
Parent terms: is a molecular function regulator activity
Child terms with annotated genes: enzyme inhibitor activity (236); signaling receptor inhibitor activity (9); ATPase inhibitor activity (4); transcription regulator inhibitor activity (9); receptor ligand inhibitor activity (1); transporter inhibitor activity (14)
